# positive regulation of androgen secretion (GO:2000836)

Organism: Homo sapiens
Source: miEAA, GO Annotations indirect mature

microRNAs (5):
hsa-miR-155-5p, hsa-miR-192-5p, hsa-miR-215-5p, hsa-miR-378b, hsa-miR-92a-3p
